# congenital merosin-deficient muscular dystrophy 1A

Organism: Homo sapiens
Source: DISEASES (Jensen lab), knowledge channel; confidence from 1 to 5

A congenital muscular dystrophy characterized by autosomal recessive inheritance of muscle weakness that is apparent at birth or in the first 6 months of life and frequent development of periventricular white matter abnormalities that has material basis in homozygous or compound heterozygous mutation in the LAMA2 gene on chromosome 6q22.

Genes annotated directly (1):
- LAMA2 (laminin subunit alpha 2): confidence 5, MedlinePlus

Identifier: DOID:0110636
Synonyms: CMD1A; congenital muscular dystrophy due to laminin alpha2 deficiency; LAMININ ALPHA 2-RELATED DYSTROPHY; MDC1A; merosin-deficient congenital muscular dystrophy; merosin-negative congenital muscular dystrophy
Parent terms: is a congenital muscular dystrophy; is a autosomal recessive disease
